GO term: positive regulation of B cell apoptotic process
Species: Canis lupus familiaris
Database: Gene Ontology annotations
Description: Any process that activates or increases the frequency, rate, or extent of B cell apoptotic process.
Identifier: GO:0002904
Synonyms: up regulation of B cell apoptosis; up-regulation of B cell apoptosis; upregulation of B cell apoptosis
Parent terms: is a regulation of B cell apoptotic process; is a positive regulation of lymphocyte apoptotic process
Regulates: positively regulates B cell apoptotic process
Aspect: biological process
Evidence codes: ISS sequence or structural similarity

Genes annotated directly (1):
- IL10 (interleukin 10): involved in, ISS
